Transcription factor: bab1 (bric a brac 1)
Organism: Drosophila melanogaster
Source: TFLink, small- and large-scale evidence

Targets (3):
- bab2 (bric a brac 2)
- y (yellow)
- bab1 (bric a brac 1)
